Organism: Homo sapiens
Source: Harmonizome dataset ENCODE Transcription Factor Binding Site Profiles (part 1 of 2)
Set type: transcription factor binding site profile
Association: gene-transcription factor binding site profile associations by binding of transcription factor near transcription start site of gene in cell line
Measurement: transcription factor DNA-binding by ChIP-seq

Genes (3146):
AAGAB, AAK1, AAMDC, AARS2, AARSD1, AATF, ABCA17P, ABCA3, ABCA7, ABCB10, ABCB8, ABCC10, ABCC5, ABCE1, ABHD11, ABHD12, ABHD2, ABHD3, ABHD5, ABITRAM, ABL2, ACADS, ACAP2, ACAP3, ACBD3,
ACCS, ACLY, ACOT7, ACOX3, ACSF3, ACTB, ACTL10, ACTN1, ACTN4, ACTR3B, ACTR3C, ACTR5, ACTR8, ACY1, ACYP2, ADAM8, ADAMTS14, ADARB1, ADAT1, ADAT2, ADAT3, ADCK2, ADCK5, ADCY1, ADK,
ADO, ADPGK, ADPRS, ADRA2C, ADSS2, AFF4, AFG3L1P, AFG3L2, AFTPH, AGAP3, AGFG2, AGO1, AGO3, AGPAT3, AGPS, AGRN, AGTRAP, AHCTF1, AHCYL1, AHI1, AHI1-DT, AHNAK2, AIDA, AIF1L, AIFM1,
AIFM3, AIP, AIRIM, AK2, AK3, AK8, AK9, AKAP17A, AKAP8L, AKAP9, AKIP1, AKIRIN1, AKR7A2, AKT1S1, ALAD, ALAS1, ALDH16A1, ALDH5A1, ALG1, ALG12, ALG8, ALG9, ALKBH2, ALKBH4, ALS2CL,
AMDHD2, AMFR, AMHR2, AMZ2P1, ANAPC1, ANAPC10, ANAPC2, ANGEL1, ANGEL2, ANKRD12, ANKRD13A, ANKRD13B, ANKRD13C, ANKRD13C-DT, ANKRD13D, ANKRD16, ANKRD17, ANKRD18DP, ANKRD19P, ANKRD24, ANKRD27, ANKRD30BL, ANKRD37, ANKRD39, ANKRD40,
ANLN, ANO8, ANP32A, ANTKMT, ANXA11, AP1B1, AP1G1, AP1M1, AP1S1, AP2A1, AP2B1, AP2M1, AP3B2, AP3M1, AP4E1, AP4M1, AP5Z1, APBB3, APC, APC2, APOM, ARF1, ARF3, ARF4, ARFGAP1,
ARFGAP2, ARFGAP3, ARFGEF2, ARFIP2, ARFRP1, ARHGAP1, ARHGAP12, ARHGAP22, ARHGAP29, ARHGAP4, ARHGEF12, ARHGEF16, ARID1A, ARID3A, ARID3B, ARK2N, ARL16, ARL2BP, ARL4A, ARL6IP1, ARL6IP4, ARL8B, ARMC10, ARMC6, ARMH1,
ARPC1A, ARPC1B, ARPC2, ARPC3, ARPC4, ARPC4-TTLL3, ARPC5, ARRDC1, ARV1, ARVCF, ASAH2B, ASB6, ASCC3, ASCL2, ASF1B, ASH2L, ASNS, ASPHD1, ASXL1, ASXL2, ATAD2B, ATAD3A, ATE1, ATF2, ATG16L1,
ATG16L2, ATG2B, ATG4A, ATG5, ATMIN, ATOSA, ATP11A, ATP13A2, ATP1A3, ATP2A2, ATP5F1D, ATP5F1E, ATP5MF, ATP5MF-PTCD1, ATP5MJ, ATP5PO, ATP6AP1, ATP6V0B, ATP6V0C, ATP6V0D1, ATP6V0E2, ATP6V1C1, ATP6V1G1, ATP6V1H, ATPSCKMT,
ATR, ATRAID, ATXN10, ATXN7L1, ATXN7L2, AUP1, AURKA, AURKAIP1, AZIN1, AZU1, B3GALT6, B3GNT1, B4GALT3, B4GALT7, BACC1, BAD, BAIAP2L1, BANP, BAP1, BAX, BAZ1B, BBC3, BBIP1, BBLN, BBOF1,
BBS1, BBS10, BBS12, BCAP29, BCAR1, BCAS2, BCAS4, BCL10, BCL2L11, BCL2L12, BCL7B, BCL7C, BCR, BCRP2, BDP1, BEND3, BEND6, BET1L, BHLHE40, BICD1, BICD2, BICDL1, BICRA, BIRC6, BLM,
BLOC1S4, BLOC1S5, BLOC1S5-TXNDC5, BMP8A, BMP8B, BOD1, BOD1L1, BOK, BOK-AS1, BOP1, BORCS8, BORCS8-MEF2B, BPTF, BRD3OS, BRD9, BRIX1, BRMS1, BROX, BRPF1, BRPF3, BRWD1, BRWD1-AS1, BSDC1, BTBD10, BTBD19,
BTBD9, BUD31, C10orf95, C15orf40, C15orf61, C16orf46, C16orf95, C17orf75, C19orf25, C19orf47, C19orf48P, C1GALT1C1, C1orf122, C1orf159, C1orf174, C1orf198, C1orf220, C1orf35, C1orf50, C1orf53, C1orf74, C1QL1, C20orf144, C21orf58, C22orf39,
C2CD2L, C2CD3, C2orf42, C5orf22, C5orf63, C6orf120, C6orf89, C7orf25, C8G, C8orf82, C9orf163, C9orf72, C9orf78, CAAP1, CACUL1, CACYBP, CAD, CAHM, CALR, CALU, CAMK2G, CAMKMT, CAMKV, CAMLG, CAMTA1,
CAND2, CANT1, CAPN10, CAPN7, CAPRIN1, CAPZB, CARD19, CARD8, CARD8-AS1, CARS1, CASC2, CASD1, CASKIN2, CASP2, CATSPERD, CATSPERG, CAV1, CBL, CBLL1, CBS, CBX1, CBX3, CBX3P2, CBX6, CC2D1B,
CCDC116, CCDC124, CCDC136, CCDC137, CCDC142, CCDC148, CCDC174, CCDC18, CCDC180, CCDC191, CCDC25, CCDC28B, CCDC51, CCDC57, CCDC59, CCDC7, CCDC71L, CCDC86, CCDC87, CCDC88A, CCDC90B, CCL15, CCNB1, CCND3, CCNE2,
CCNH, CCNL1, CCNL2, CCNT2, CCS, CCSAP, CCT4, CCT5, CCT6A2P, CCT7, CCT8, CD164, CD2AP, CD2BP2, CD46, CD58, CDC14A, CDC34, CDC42, CDC42BPG, CDC42EP2, CDC42EP4, CDC42SE1, CDC42SE2, CDC45,
CDC50A, CDCA2, CDCA4, CDCA5, CDCA8, CDIN1, CDK10, CDK2AP2, CDK5, CDK5RAP1, CDK5RAP2, CDK9, CDKL3, CDKN2AIP, CDKN2C, CDKN2D, CDNF, CDPF1, CDT1, CEBPA, CELF1, CELF6, CELSR3, CEMP1, CENATAC,
CENPA, CENPBD1P, CENPL, CENPN, CENPO, CENPS, CENPS-CORT, CENPT, CENPU, CEP104, CEP152, CEP162, CEP170, CEP19, CEP250, CEP41, CEP43, CEP57, CEP76, CEP83, CEP95, CETN1, CETN4P, CFAP20, CFAP210,
CFAP221, CFAP263, CFAP298, CFAP410, CFL1, CHAF1A, CHAMP1, CHCHD1, CHCHD3, CHCHD5, CHCHD6, CHD1L, CHD9, CHFR, CHLSN, CHMP1A, CHMP2A, CHMP2B, CHRD, CHTF18, CHTF8, CHTOP, CIAO1, CIAO3, CIAPIN1,
CIB1, CIDECP1, CIRBP, CIRBP-AS1, CITED2, CITED4, CIZ1, CKAP2L, CKLF, CKLF-CMTM1, CLASP2, CLCN6, CLCN7, CLDND2, CLN3, CLN8, CLPB, CLPTM1L, CLSPN, CLSTN1, CLTB, CLTCL1, CMC2, CMPK2, CNKSR3,
CNNM2, CNOT1, CNOT4, CNPY3, COA7, COASY, COG1, COG2, COG5, COG7, COIL, COL26A1, COL6A4P1, COL9A2, COLEC11, COLGALT1, COMMD2, COMMD7, COMT, COMTD1, COPS5, COPS6, COQ2, COQ4, COQ7,
COQ8A, COQ8B, COQ9, CORO1C, COTL1, COX14, COX19, COX4I1, COX5B, COX6B1, CPD, CPEB4, CPLANE2, CPLX2, CPNE1, CPNE9, CPSF1, CPSF4, CPT1A, CRADD, CRBN, CREBBP, CREBL2, CREBRF, CRELD1,
CRELD2, CRIPT, CRK, CRKL, CRLF3, CRNDE, CROCCP2, CRTAP, CRYZL1, CS, CSAD, CSDE1, CSF1, CSGALNACT2, CSNK1A1, CSNK1G1, CSNK1G2, CSPP1, CSRNP1, CSRNP2, CSTB, CSTF1, CSTF2T, CSTPP1, CT55,
CTBS, CTCF, CTNNAL1, CTNNB1, CTNS, CTPS1, CTSA, CTSF, CTTN, CTU1, CTU2, CUEDC2, CUL4A, CUL5, CUL7, CUTA, CUX1, CWC25, CYB5R5, CYBA, CYBRD1, CYC1, CYCS, CYP20A1, CYP51A1,
CYREN, CYTH1, DAGLB, DALRD3, DAPK2, DARS2, DBF4, DBP, DCAF1, DCAF10, DCAF15, DCAF17, DCAF5, DCAF6, DCBLD1, DCDC1, DCK, DCLRE1C, DCP1A, DCPH1, DCPS, DCTN1, DCTN5, DCUN1D3, DDAH2,
DDX19A, DDX20, DDX21, DDX23, DDX27, DDX28, DDX31, DDX39A, DDX39B, DDX46, DDX5, DDX51, DDX55, DDX59, DECR2, DEDD, DEDD2, DEF6, DEF8, DEK, DENND2B, DENR, DEPTOR, DERL1, DERL2,
DESI2, DFFB, DGAT1, DGCR2, DGCR5, DGCR6L, DGCR8, DGKE, DGUOK, DHDDS, DHODH, DHPS, DHRS13, DHTKD1, DHX30, DHX35, DHX38, DIAPH1, DIDO1, DIP2A, DLEU2, DLG5, DLK2, DLX1, DLX2,
DMAP1, DMTF1, DMWD, DNAAF1, DNAAF11, DNAAF2, DNAAF3, DNAAF5, DNAH14, DNAI4, DNAJA1, DNAJA3, DNAJB11, DNAJB12, DNAJB14, DNAJB6, DNAJB9, DNAJC1, DNAJC10, DNAJC11, DNAJC16, DNAJC24, DNAJC27, DNAJC27-AS1, DNAJC8,
DNAJC9, DNAJC9-AS1, DNAL4, DNLZ, DNM1, DNM2, DNMT3L, DNPH1, DNTTIP1, DOK1, DOLK, DOLPP1, DONSON, DORIP1, DPAGT1, DPF2, DPH2, DPH3, DPH6, DPH7, DPP7, DPP9, DPY19L1, DPY19L3, DPY19L4,
DR1, DRC8, DRC9, DROSHA, DSCC1, DSE, DSN1, DTD1, DTNBP1, DUS2, DUS3L, DUS4L, DUSP1, DUSP14, DUSP22, DUSP28, DVL2, DXO, DYNC1I1, DYNC2I1, DYNC2I2, DYNC2LI1, DYNLT1, DYNLT2, DYNLT4,
DYRK1A, DYRK3, E2F3, E2F4, E2F7, E4F1, EAPP, ECH1, ECI1, EDC4, EDEM1, EDEM3, EDF1, EEF1A1, EEF1A2, EEF1D, EEF1E1, EEF1E1-BLOC1S5, EEF2KMT, EEFSEC, EEIG1, EFCAB12, EFHC1, EGR1, EHBP1L1,
EHD1, EHD3, EID2B, EIF1, EIF1B, EIF2B1, EIF2B4, EIF2D, EIF3B, EIF3D, EIF4EBP1, EIF4G1, EIPR1, ELAC1, ELAVL1, ELAVL3, ELK4, ELL2, ELMO2, ELOA, ELOC, ELOVL1, ELOVL5, ELP1, EMC3,
EMC8, EME2, EMG1, EML4, ENDOG, ENDOV, ENO1, ENO1-AS1, ENOPH1, ENSA, ENTPD3-AS1, ENTPD5, EOLA2, EP400, EPB41L4A-AS1, EPC1, EPC2, EPHA10, EPHB4, EPM2AIP1, EPN1, EPOR, EPS15L1, ERCC6L2, ERCC6L2-AS1,
ERF, ERH, ERI3, ERMAP, ERMARD, ERN1, ERP29, ERP44, ESCO2, ESPN, ESR2, ESRRA, ESS2, ESYT2, ETF1, ETFB, ETV3, EVA1C, EVI5L, EXD2, EXD3, EXO1, EXOC2, EXOC3L1, EXOG,
EXOSC10, EXOSC2, EXOSC4, EXOSC7, EXT2, EZH1, EZH2, FABP5P3, FADD, FAF1, FAM120B, FAM161A, FAM174C, FAM193B, FAM3C, FAM76B, FAM78A, FAM86C1P, FAM86C2P, FAM86EP, FAM8A1, FANCC, FANCD2, FANCE, FANK1,
FARS2, FASN, FASTK, FASTKD4, FASTKD5, FBF1, FBH1, FBRSL1, FBXL13, FBXL17, FBXL18, FBXL2, FBXL6, FBXL8, FBXO30, FBXO4, FBXO42, FBXO45, FBXO5, FBXW2, FBXW4P1, FBXW5, FBXW7, FBXW9, FDPS,
FDX2, FEZ2, FGFR3, FH, FHL3, FHOD1, FIBCD1, FIBP, FIG4, FIS1, FIZ1, FKBP14, FKBP7, FLII, FLJ30679, FLJ36000, FLT3LG, FLYWCH1, FMC1, FN3KRP, FNTB, FOSL1, FOXD2, FOXH1, FOXJ1,
FOXJ3, FOXK2, FOXL2, FOXL2NB, FOXRED1, FRG1, FRG1BP, FRMD8, FRS2, FTH1, FUT2BP, FUZ, G3BP1, G6PC3, GAA, GAB2, GADD45GIP1, GAK, GALC, GALE, GALK1, GALNS, GALNT2, GARS1, GATAD2A,
GATC, GATD1, GATD3, GBA2, GBGT1, GBX1, GCC1, GCLC, GDAP2, GDI2, GDPD3, GDPGP1, GEMIN5, GEMIN7, GEMIN8P4, GET4, GFER, GFOD1, GFOD2, GFPT1, GGA1, GGA2, GGNBP1, GHITM, GID8,
GINS2, GIPC3, GIT2, GJD3, GLB1, GLOD4, GLRX2, GLT8D1, GLTP, GLUL, GLYR1, GMEB2, GMPPB, GMPS, GNA12, GNAI3, GNAZ, GNB1L, GNB4, GNL2, GNPTG, GOLGA2, GOLGA4, GOLPH3, GON4L,
GOPC, GORASP1, GORASP2, GOSR2, GP1BB, GPAA1, GPATCH3, GPBP1, GPBP1L1, GPC1, GPC5, GPC6, GPN2, GPR107, GPR137, GPR161, GPR176, GPR3, GPS2, GPSM2, GRHPR, GRPEL2, GSC2, GSE1, GSK3A,
GSPT1, GSTK1, GTF2E2, GTF2H3, GTF2H5, GTF2I, GTF3C1, GTF3C3, GTF3C4, GTF3C6, GTPBP3, GTPBP4, GUK1, GUSB, GUSBP11, GYS1, H1-2, H1-4, H2AC25, H2AC4, H2AX, H2BC26, H2BC5, H3-3B, H3C2,
H4C4, HACD2, HADHA, HADHB, HAPSTR1, HASPIN, HAUS4, HCFC1, HCFC1R1, HCG11, HCG18, HCN3, HCRT, HDAC1, HDAC10, HDAC11, HDAC2, HDAC4, HDDC2, HDGF, HDGFL2, HDHD5-AS1, HEATR6, HEMK2, HERPUD1,
HES3, HES4, HEXA, HEXA-AS1, HEXD, HEYL, HGS, HIC2, HILPDA, HINFP, HINT3, HIPK1, HIPK2, HIRA, HIRIP3, HLCS, HM13, HMGA1, HMGCL, HMGN2, HMGXB3, HMOX2, HNRNPA0, HNRNPA2B1, HNRNPDL,
HNRNPF, HNRNPH1, HNRNPR, HNRNPUL1, HNRNPUL2, HNRNPUL2-BSCL2, HOOK2, HOXC10, HOXC13, HP1BP3, HPCA, HPS1, HPS3, HRAS, HSBP1, HSD11B1L, HSDL1, HSF1, HSF2BP, HSP90AA1, HSPA14, HSPA4, HSPA5, HSPBP1, HSPD1,
HSPE1, HSPE1-MOB4, HTATSF1, HTRA2, HUS1, IBA57, IBTK, ICA1, ICMT, ID1, ID2, IDH2, IDI1, IDUA, IER2, IFI30, IFRD2, IFT172, IFT20, IFT54, IFT70B, IGF2BP1, IGF2R, IGFBP4, IGHMBP2,
IL6ST, ILF3, ILK, IMMP2L, IMP3, IMP4, IMPA2, IMPDH2, INAFM1, ING2, ING3, ING4, INKA2, INO80, INO80E, INPP4A, INPP5B, INSM2, INSRR, INTS1, INTS10, INTS15, INTS8, INVS, IPO11,
IPO13, IPPK, IQCC, IQCH, IRAG1-AS1, IREB2, IRF2BP2, IRF3, IRGQ, IRX5, ISCU, ISG15, ISG20, ISG20L2, IST1, ITM2B, ITPKC, ITSN1, ITSN2, IWS1, JAGN1, JAK1, JMJD4, JMJD8, JOSD1,
JPT2, JRK, JUNB, JUND, KAT5, KAT6A, KAT6B, KAT7, KATNA1, KATNB1, KATNIP, KBTBD4, KCNAB2, KCNB1, KCNH6, KCNK1, KCTD20, KCTD7, KCTD9, KDM1A, KDM5B, KDM7A, KDSR, KEAP1, KHDC4,
KHDRBS1, KHSRP, KIAA0232, KIAA0319L, KIAA0513, KIAA1143, KIAA1191, KIAA1586, KIF15, KIF27, KIF9, KIFC3, KLF1, KLF10, KLF13, KLHDC10, KLHL11, KLHL12, KLHL17, KLHL18, KLHL21, KLHL22, KLHL24, KLHL27, KLHL36,
KLHL42, KLHL8, KMT2A, KMT2C, KMT2E, KMT5C, KPNA6, KPTN, KRABD3, KRABD4, KRCC1, KREMEN2, LACTB2, LAMA5, LAMC3, LAMP1, LAMTOR2, LANCL2, LARS2, LATS1, LBH, LBR, LCA5L, LCN2, LDAH,
LDHA, LDLRAP1, LEKR1, LEMD2, LENG1, LENG8, LETM1, LGR4, LHPP, LIAT1, LIG1, LIMD1, LIN37, LINC00273, LINC00467, LINC01011, LINC01465, LINC01547, LIPT2, LMAN1, LMBR1, LMBRD2, LMLN, LMNB1, LMNB2,
LMTK3, LNX2, LOC100129138, LOC100129917, LOC100130691, LOC100130987, LOC100131564, LOC100131691, LOC100134368, LOC100268168, LOC100288069, LOC100288842, LOC100289495, LOC100294362, LOC100499484, LOC100505549, LOC100506023, LOC100506083, LOC100506804, LOC100507373, LOC100507501, LOC100507634, LOC148413, LOC150776, LOC155060,
LOC283922, LOC284837, LOC339874, LOC344967, LOC389247, LOC401052, LOC440600, LOC441242, LOC644961, LOC645513, LOC646626, LOC648691, LOC728613, LOC728739, LOC728743, LOC93622, LONP1, LPCAT2, LPCAT3, LPGAT1, LPIN2, LRCH3, LRIF1, LRP10, LRP11,
LRRC24, LRRC25, LRRC37A3, LRRC47, LRRC56, LRRC61, LRRC73, LRRC8B, LRRC8E, LRRFIP2, LRSAM1, LRWD1, LSM10, LSM14B, LTN1, LUC7L2, LUC7L3, LUZP6, LYAR, LYPLA1, LYPLAL1, LYRM1, LYRM4, LZIC, LZTR1,
MACF1, MACROH2A1, MAF1, MAFA, MAFG, MAFG-AS1, MAGEF1, MAIP1, MAK, MAK16, MALAT1, MAN1A1, MAN1A2, MAN1B1, MAN2C1, MANBAL, MANF, MAP1B, MAP2K2, MAP2K5, MAP3K12, MAP3K3, MAP3K4, MAP3K5, MAP3K6,
MAP3K8, MAP4, MAP7, MAP7D1, MAPK1, MAPK1IP1L, MAPK8IP1, MAPK8IP3, MAPK9, MAPKAPK5, MAPKAPK5-AS1, MAPT, MARCHF3, MARCHF7, MARCHF8, MARCKSL1, MAST2, MASTL, MATCAP2, MAU2, MAX, MBD1, MBD3, MBLAC2, MBOAT7,
MBTPS1, MCAT, MCIDAS, MCL1, MCM10, MCM2, MCM7, MCMBP, MCOLN1, MCRIP2, MCUR1, MDN1, MEAK7, MED15, MED23, MED26, MED4, MEIS2, MET, METAP1, METAP1D, METTL13, METTL17, METTL25, METTL25B,
METTL26, METTL3, METTL5, METTL8, METTL9, MEX3B, MFAP1, MFN1, MFN2, MFSD1, MFSD11, MGME1, MGST3, MIB2, MICAL2, MICALL1, MICALL2, MICOS13, MICU1, MIEF2, MIEN1, MIER1, MIGA1, MIMS1, MINDY2,
MINDY4, MIPEP, MIR124-3, MIR1253, MIR1306, MIR130B, MIR17, MIR17HG, MIR18A, MIR191, MIR210, MIR210HG, MIR2861, MIR301B, MIR3178, MIR3188, MIR3189, MIR3190, MIR3191, MIR320A, MIR3615, MIR3618, MIR3648-1, MIR3661, MIR3684,
MIR3687-1, MIR3917, MIR3936HG, MIR3939, MIR3960, MIR425, MIR4434, MIR4453, MIR4453HG, MIR4479, MIR4519, MIR4523, MIR4658, MIR4707, MIR4726, MIR4727, MIR4734, MIR4754, MIR4761, MIR4781, MIR4784, MIR4795, MIR636, MIR638, MIR648,
MIR663A, MIR663B, MIR760, MIR762, MIR92B, MIR933, MIRLET7I, MIS12, MIS18A, MKKS, MKS1, MLH1, MLLT10, MLLT11, MMP15, MMP17, MMS19, MNMIP1, MOB1A, MOK, MON2, MORC3, MORN1, MORN4, MPC1

Set: THAP1_K562_hg19_1
